Organism: Rattus norvegicus
Source: miEAA, GO Annotations indirect mature

microRNAs (2):
- rno-miR-193b-3p
- rno-miR-124-3p

microRNA set: mast cell chemotaxis (GO:0002551)
